Organism: Mus musculus
Source: miEAA, GO Annotations indirect mature

microRNAs (1):
mmu-miR-376a-3p

microRNA set: DNA polymerase processivity factor activity (GO:0030337)
